Skeletal myoblast, Muscle
Mus musculus, CellMarker 2.0

Cell Ontology: CL:0000515
Papers: Degenerative and regenerative pathways underlying Duchenne muscular dystrophy revealed by single-nucleus RNA sequencing. Proceedings of the National Academy of Sciences of the United States of America 2020 (PMID 33148801)
Tissue: Muscle
Condition: normal

Marker genes (1):
- Megf10 (multiple EGF-like-domains 10): experiment (PMID 33148801)
